microRNA set: Major depressive disorder
Species: Rattus norvegicus
Database: miEAA, MNDR mature

microRNAs (1):
rno-miR-132-3p
